Organism: Homo sapiens
Source: CellMarker 2.0
Tissue: Intervertebral disc
Condition: normal

Marker genes (4):
- CD74 (CD74 molecule): experiment (PMID 34400611)
- LYZ (lysozyme): experiment (PMID 34400611)
- MPO (myeloperoxidase): experiment (PMID 34400611)
- PRPRC: experiment (PMID 34400611)

Cell type: Blood cell, Intervertebral disc
Cell Ontology: CL:0000081
Papers: Spatially defined single-cell transcriptional profiling characterizes diverse chondrocyte subtypes and nucleus pulposus progenitors in human intervertebral discs. Bone research 2021 (PMID 34400611)
